ESCRT III complex
Sus scrofa, Gene Ontology annotations

A complex with membrane scission activity that plays a major role in many processes where membranes are remodelled - including endosomal transport (vesicle budding), nuclear envelope organisation (membrane closure, mitotic bridge cleavage), and cytokinesis (abscission).

Identifier: GO:0000815
Parent terms: is a ESCRT complex; is a membrane protein complex; part of endosome membrane
Aspect: cellular component
Evidence codes: IBA biological aspect of ancestor; IEA electronic annotation

Genes annotated directly (3):
- CHMP1A (charged multivesicular body protein 1A): part of, IBA
- CHMP5 (charged multivesicular body protein 5): part of, IBA
- CHMP4B (charged multivesicular body protein 4B): part of, IBA

Genes annotated directly: part of, IBA; IEA (4):
- CHMP2A (charged multivesicular body protein 2A)
- CHMP2B (charged multivesicular body protein 2B)
- CHMP4A (charged multivesicular body protein 4A)
- CHMP6 (charged multivesicular body protein 6)
